Organism: Mus musculus
Source: singleCellBase
Tissue: Liver

Markers, PMID 32362324 (20):
Atp1b1, Bst2, Ccr9, Cd209d, Cd300c, Cox6a2, Dnajc7, Irf8, Klk1, Klk1b27, Lgals1, Ly6c2, Ly6d, Rnase6, Rpgrip1, Sell, Siglech, Smim5, Tcf4, Tcstv6a

Cell type: Pdc-control, Liver
Papers: Niche-Specific Reprogramming of Epigenetic Landscapes Drives Myeloid Cell Diversity in Nonalcoholic Steatohepatitis
